Gene set: hyperlordosis
Species: Homo sapiens
Database: Harmonizome dataset HPO Gene-Disease Associations
Description: Abnormally increased cuvature (anterior concavity) of the lumbar or cervical spine. (Human Phenotype Ontology, HP_0003307)
Link: http://compbio.charite.de/hpoweb/showterm?id=HP:0003307
Set type: phenotype
Association: gene-phenotype associations by mapping disease genes to disease phenotypes
Measurement: association by data aggregation

Genes (101):
ACAN, ACP5, ACTA1, ADAMTS10, AMER1, ARSB, B3GALT6, BAZ1B, BCOR, BCR, BICD2, BIN1, CANT1, CAVIN1, CCDC8, CHST3, CLCF1, CLIP2, COL11A2, COL2A1, COL6A2, COLQ, COMP, CRKL, CTSK,
CUL7, DAG1, DMD, DUX4, DYM, ECEL1, EIF2AK3, ELN, FBN1, FGFR3, FHL1, FKRP, FKTN, FLNB, FRG1, FUCA1, GALNS, GLB1, GNPTAB, GNPTG, GTF2I, GTF2IRD1, HSD17B10, HSPG2, IHH,
KIF1A, L1CAM, LIMK1, LMNA, LMX1B, MAPK1, MATN3, MED12, MFN2, MMP13, NAA10, NEB, NECTIN1, NPR2, NSDHL, OBSL1, PCYT1A, PIEZO2, PLEC, PLEKHG5, POMGNT1, POMT1, POMT2, RAB3GAP1, RAB3GAP2,
RET, RETREG1, RFC2, RMRP, SCN4A, SCN9A, SELENON, SETD5, SGCG, SHOX, SLC26A2, SMARCAL1, SMCHD1, TBL2, TBX6, TFAP2A, TGFB1, TOR1A, TPM3, TRAPPC2, TRPS1, TRPV4, VCP, VPS13B, WNK1,
ZC4H2
